Gene set: SW-620 cell
Species: Homo sapiens
Database: Enrichr library Tissue Protein Expression from ProteomicsDB
Set type: proteins with high abundance in a cell line or tissue by mass spectrometry
Resource: https://www.proteomicsdb.org/

Genes (301):
PYY, GRIN2C, DOK7, RNF19A, TPCN2, ZNF56P, OR52N5, TMEM175, PER3, ZBTB41, DGCR2, TOP1MT, RNF130, ZNF497, ETV4, TEKT4, FAM171B, FIBCD1, ZBTB9, ARHGAP8, FSD1L, HOXC13, HYLS1, RAPGEF3, SIGLEC15,
ENDOV, TMEM240, LRRC38, AXIN2, DUXA, DTX3, PTPN4, ELK1, ARL11, HIPK3, VWA5B2, ZDHHC8, NANOGNB, AP4M1, NKD2, ULBP3, EVPLL, CCDC122, ETV5, ASCL2, MZF1, C9orf72, OR52Z1, POLM, LRFN4,
ZNF576, GLDN, MAMLD1, IRAK2, ADIPOR1, MAPKBP1, DLL4, TIRAP, SMOX, ZNF280B, PPP1R3A, MEI4, ZNRF3, BORA, IRX5, IL31RA, ARRDC3, FXYD6, MOBP, UBXN10, CACNA1E, PLEKHM3, CNGA2, IL13RA1, ZFP62,
NLRP11, NDFIP2, HIC1, KCNV2, MAPK8IP1, VASH2, FAAP20, DNTT, PDX1, CERK, PCDHGA3, FEM1C, ADAT3, SH2B3, ZDHHC2, CCDC34, KIF3C, CEP70, TSGA13, ZRANB3, PAXIP1, PALB2, DUSP8, ELK3, C15orf62,
ZNF513, RNF166, PHF1, USP49, ANKRD29, ZNF697, ZNF414, ELFN2, ZNF569, CNTD1, ZBTB49, TOB1, SP9, MMP28, FTHL17, ACTL8, TRIM41, PDE7B, BMP4, C14orf93, DLL3, ARMC3, PHLDB3, ZNF865, NTRK3,
SLC52A3, LTBR, ZNF835, OR13C8, NCR3LG1, STOX1, RUSC1, ADGRE4P, PCGF1, ZNF710, PPP1R3F, PHF20, ATXN7, SPNS2, SNAP91, RNF10, ZBTB38, LNX2, TMEM102, PBOV1, CAPRIN2, TMEM169, TTC31, TRPC4AP, GRIN2A,
PRDM10-DT, CHRNA5, MIDN, NOG, ZNF431, DUSP28, CLDN2, MAFG, PBX4, S100A5, NTSR1, BOLL, APOBEC3B, TULP4, IFNA2, FBXL2, PLCE1, FZR1, ZBTB45, KCNH7, ZNF529, PPP1R15A, RGPD5, IQCH, GTF2IRD1,
TCP11L2, OR52A5, XPA, ISM1, RNF24, ZNF205, FBXL16, PCDH19, SPRY2, ALG10, ACTRT1, PRRG2, FBXO16, PCDHB16, ATOSA, ASMT, KCNJ11, BACH2, KCNT2, ST3GAL2, FCRLB, FOXQ1, AMZ2, LELP1, CHN2,
NKAPD1, LINC02899, GPR161, SMAD1, ALKBH1, MARCHF9, GAB3, C12orf56, FAM81A, SH2B2, SOX8, ACSM4, AMBRA1, LRRC61, EDAR, CCDC160, ZNF611, ARHGAP36, ABHD13, FAM187A, LINC00301, SLC38A9, ANKRA2, JAG2, DIPK1B,
RAB6C, RNF38, RNF26, SEMA3A, GRIK3, TNFRSF10A, RFWD3, AMMECR1, ZNF556, MMP15, HTR1B, NAA80, KCNK5, RPP21, SPRYD3, ANKRD36B, PHC1, LATS2, TRIB3, KRT37, ATXN7L2, IQCF1, ZDHHC4, ZCCHC4, KL,
ARV1, SAMD7, KLHL27, BSN, CEBPD, LRP10, DRC5, TSHR, FGF21, FBXO42, GHSR, TNFRSF1B, IKZF5, TRPV1, TNFRSF18, FOSL1, RMI1, ZNF329, KANSL1, ZNF107, DORIP1, RBM20, GPBP1, TRIM34, COL25A1-DT,
E2F4, XBP1, ZDHHC12, WDR76, BFAR, ADAT2, ANKS3, TEX101, PTPN22, MICB, CXorf66, EMCN, BACE1, ROM1, RNF128, DNAJC27, ZNRF1, CCDC144BP, DDN, DCLRE1C, TMEM248, SPATC1, TAS2R60, IFNE, NINJ2,
SLITRK6
